# Stickler syndrome 2

Organism: Danio rerio
Source: Alliance of Genome Resources disease annotations
Evidence codes: IEA electronic annotation

A Stickler syndrome that has material basis in heterozygous mutation in the COL11A1 gene on chromosome 1p21.

Associated genes (2):
- col11a1b (collagen, type XI, alpha 1b): implicated via orthology, IEA based on COL11A1 (Hsa); IEA based on Col11a1 (Mmu)
- col11a1a (collagen, type XI, alpha 1a): implicated via orthology, IEA based on COL11A1 (Hsa); IEA based on Col11a1 (Mmu)

Identifier: DOID:0080675
Synonyms: Stickler syndrome, beaded vitreous type; Stickler syndrome, type 2; Stickler Syndrome, Type II; Stickler syndrome, vitreous type 2; STL2
Parent terms: is a autosomal dominant disease; is a Stickler syndrome; is a vitreous detachment
